# purine ribonucleoside salvage

Organism: Macaca mulatta
Source: Gene Ontology annotations
Aspect: biological process
Evidence codes: IEA electronic annotation

Any process which produces a purine nucleoside from derivatives of it, without de novo synthesis.

Genes annotated directly (3):
- ADK (adenosine kinase): involved in, IEA
- HPRT1 (hypoxanthine phosphoribosyltransferase 1): involved in, IEA
- PRTFDC1 (phosphoribosyl transferase domain containing 1): involved in, IEA

Identifier: GO:0006166
Parent terms: is a purine-containing compound salvage; is a nucleoside salvage; is a purine ribonucleoside biosynthetic process
